Gene set: cellulose microfibril
Species: Homo sapiens
Database: Harmonizome dataset COMPARTMENTS Text-mining Protein Localization Evidence Scores
Description: A microfibril composed of cellulose arranged in orthogonal layers. Cellulose is a straight chain polysaccharide composed of B(14) linked glucose subunits. It is a major component of plant cell walls. Higher plant microfibrils are about 10nm in diameter and extremely long in relation to their width. The cellulose molecules are oriented parallel to the long axis of the microfibril in a paracrystalline array, which provides great tensile strength. The microfibrils are held in place by the wall matrix and their orientation is closely controlled by the cell. (Gene Ontology, GO_0009549)
Set type: cellular component
Association: protein-cellular component associations from automated text-mining of biomedical literature
Measurement: association by text-mining

Genes (28):
MEOX2, SLC44A2, SLC27A5, XYLT2, CELA1, SULT4A1, USP4, NDST1, TUBA1C, PPAN, KIF15, KIFC1, CHL1, TUB, DAND5, UGP2, CRYGD, MANBA, PDSS1, AGPS, SKAP2, TPX2, HLA-G, CENPV, MGAT4C,
HMGA2, MGAM, ITGA2
